CHEMBL268258
Homo sapiens, DSigDB

Evidence: Therapeutic Target Database

Inhibitor (7):
ADRA2A ADRA2B ADRA2C DRD4 HTR1A HTR2A SLC6A4
